N-DESMETHYLCLOZAPINE
Homo sapiens, Probes & Drugs

Targets (7):
- CHRM1 (cholinergic receptor muscarinic 1): allosteric modulator; biochemical pActivity 7.3
- CHRM2 (cholinergic receptor muscarinic 2)
- DRD2 (dopamine receptor D2): biochemical pActivity 7.02
- DRD3 (dopamine receptor D3): biochemical pActivity 6.82
- DRD4 (dopamine receptor D4): biochemical pActivity 7.43
- HTR6 (5-hydroxytryptamine receptor 6): biochemical pActivity 8.03
- HTR7 (5-hydroxytryptamine receptor 7): biochemical pActivity 7.83
